Organism: Homo sapiens
Source: miEAA, miRWalk GO mature

microRNAs (50):
- hsa-let-7b-5p
- hsa-miR-1-3p
- hsa-miR-100-5p
- hsa-miR-103a-3p
- hsa-miR-124-3p
- hsa-miR-125a-5p
- hsa-miR-125b-5p
- hsa-miR-129-2-3p
- hsa-miR-129-5p
- hsa-miR-138-5p
- hsa-miR-149-5p
- hsa-miR-151a-5p
- hsa-miR-155-5p
- hsa-miR-15b-5p
- hsa-miR-16-5p
- hsa-miR-17-5p
- hsa-miR-186-5p
- hsa-miR-191-5p
- hsa-miR-199a-5p
- hsa-miR-204-5p
- hsa-miR-21-5p
- hsa-miR-216a-5p
- hsa-miR-217-5p
- hsa-miR-24-3p
- hsa-miR-25-3p
- hsa-miR-26b-5p
- hsa-miR-27b-3p
- hsa-miR-28-5p
- hsa-miR-29a-3p
- hsa-miR-30b-5p
- hsa-miR-30c-5p
- hsa-miR-30e-3p
- hsa-miR-320b
- hsa-miR-328-3p
- hsa-miR-330-5p
- hsa-miR-335-5p
- hsa-miR-340-5p
- hsa-miR-34b-5p
- hsa-miR-34c-5p
- hsa-miR-373-3p
- hsa-miR-375-3p
- hsa-miR-484
- hsa-miR-615-3p
- hsa-miR-652-3p
- hsa-miR-7-5p
- hsa-miR-708-3p
- hsa-miR-92a-1-5p
- hsa-miR-92a-3p
- hsa-miR-93-5p
- hsa-miR-98-5p

microRNA set: GO0031397 negative regulation of protein ubiquitination
